# peptidyl-hypusine biosynthetic process

Organism: Schizosaccharomyces pombe
Source: Gene Ontology annotations
Aspect: biological process
Evidence codes: IEA electronic annotation

The modification of peptidyl-lysine to form hypusine, peptidyl-N6-(4-amino-2-hydroxybutyl)-L-lysine, an unusual amino acid synthesized post-translationally.

Genes annotated directly (2):
- dys1 (eIF-5A-deoxyhypusine synthase): involved in, IEA
- mmd1 (deoxyhypusine hydroxylase): involved in, IEA

Identifier: GO:0008612
Synonyms: hypusine anabolism; hypusine anabolism from peptidyl-lysine; hypusine biosynthesis; hypusine biosynthetic process; hypusine biosynthetic process from peptidyl-lysine; hypusine formation
Parent terms: is a biosynthetic process; is a protein maturation
